Organism: Arabidopsis thaliana
Source: miEAA, miRBase Seed family mature

microRNAs (1):
- ath-miR846-3p

microRNA set: UGAAUUG
